Organism: Homo sapiens
Source: miEAA, miRTarBase mature

microRNAs (13):
hsa-miR-140-3p, hsa-miR-16-5p, hsa-miR-185-5p, hsa-miR-208a-5p, hsa-miR-208b-5p, hsa-miR-32-5p, hsa-miR-335-5p, hsa-miR-3692-3p, hsa-miR-6083, hsa-miR-627-3p, hsa-miR-6781-3p, hsa-miR-92a-3p, hsa-miR-92b-3p

microRNA set: IBTK
